Organism: Homo sapiens
Source: Alliance of Genome Resources disease annotations
Evidence codes: IAGP association of genotype and phenotype; IEP expression pattern

Associated genes (2):
- PTH (parathyroid hormone): marker, IEP PMID:23534747
- VDR (vitamin D receptor): implicated, IAGP PMID:9070272

Further genes annotated to more specific terms (57):
ABCG2, ALDH1A2, ARVCF, CASR, CDC45, CDC73, CHRD, CRKL, DGCR8, DICER1, DOCK1, DVL1, DVL1P1, EDNRA, ENG, ESS2, FGF8, FOXN1, GATA3, GCM2, HIRA, HOXA3, KAT6A, KL, MAPK1,
MED15, MEN1, MIR30E, MRPL15, MRPL40, MT-ATP6, MYC, NDST1, PI4KA, PI4KAP2, PIN1, PIN1P1, PLXND1, PRICKLE1, PRODH, PTGER2, PTGS2, SLC25A1, SNAP29, TANGO2, TBCE, TBX1, TGFBR2, TNFRSF11B, TRAPPC10,
TRMT2A, TRMT2B, TRPV6, TXNRD2, UFD1, VEGFA, ZNF366

Disease: parathyroid gland disease
An endocrine system disease that is located in the parathyroid gland.
Identifier: DOID:11201
Synonyms: disease of parathyroid glands; Parathyroid Disease; parathyroid diseases; Parathyroid Disorder; parathyroid disorders
Parent terms: is a endocrine system disease
Child terms with annotated genes: hypoparathyroidism (44); hyperparathyroidism (17); Parathyroid Neoplasms (2)
